# regulation of photoreceptor cell axon guidance (GO:2000289)

Organism: Drosophila melanogaster
Source: FlyEnrichr library GO Biological Process GeneRIF Predicted zscore
Set type: genes predicted for the term from their co-expression with genes already linked to it

Genes (84):
dac, wnd, Lrrk, Rbfox1, chn, Sxl, drl, Fas3, unc-5, dally, comm, NetB, PlexA, Eip75B, crb, PlexB, heph, pk, wit, CadN, sdk, emc, Dscam2, ewg, jing,
ci, Nf1, Nrx-IV, elav, ths, pan, Inx2, DIP2, Pvf3, beta-Spec, Ephrin, bchs, Sema2b, sinu, noc, Toll-7, Zyx, EcR, so, Hr3, sick, Pcf11, toy, Cirl, gogo,
B-H1, hbs, dlg1, trn, kug, spen, vari, aPKC, Ten-a, shg, fz2, Wnt5, side, Ptp10D, stan, ey, TBPH, unc-13, rst, mle, 18w, Lar, Eph, DCP2, esn,
Psi, ed, AGO1, zfh2, rg, tara, RhoGAPp190, sano, Nrg
